heme B biosynthetic process
Mus musculus, Gene Ontology annotations

The chemical reactions and pathways resulting in the formation of heme B, a Fe(II) porphyrin complex readily isolated from the hemoglobin of beef blood, but also found in other proteins including other hemoglobins, myoglobins, cytochromes P-450, catalases, peroxidases as well as b type cytochromes.

Identifier: GO:0006785
Synonyms: haem B biosynthesis; haem B biosynthetic process; heme B anabolism; heme B biosynthesis; heme B formation; heme B synthesis
Parent terms: is a heme biosynthetic process
Aspect: biological process
Evidence codes: IDA direct assay; IEA electronic annotation; IMP mutant phenotype; ISO sequence orthology

Genes annotated directly (10):
- Alas2 (aminolevulinic acid synthase 2, erythroid): involved in, IEA; ISO
- Cpox (coproporphyrinogen oxidase): involved in, IDA PMID:8407975; IEA; ISO
- Alas1 (aminolevulinic acid synthase 1): involved in, IMP PMID:33307066
- Urod (uroporphyrinogen decarboxylase): involved in, IMP PMID:17360334; IEA; ISO
- Alad (aminolevulinate, delta-, dehydratase): involved in, IDA PMID:14050799; IMP PMID:5393940; IEA; ISO
- Flvcr1 (feline leukemia virus subgroup C cellular receptor 1): involved in, IMP PMID:23187127
- Hmbs (hydroxymethylbilane synthase): involved in, IMP PMID:8563760; IEA; ISO
- Fech (ferrochelatase): involved in, IMP PMID:15677551; IEA; ISO
- Ppox (protoporphyrinogen oxidase): involved in, IDA PMID:3346226; IEA; ISO
- Uros (uroporphyrinogen III synthase): involved in, IMP PMID:16532394; IEA; ISO
